Organism: Homo sapiens
Source: GTRD 20.06 (part 7 of 10)
Method: at least one ChIP-seq meta-cluster of the factor in the promoter, -1000 to +100 bp from the transcription start site

Bound genes, continued:
ENSG00000229590, CTTN, AVIL, ENKUR, CIPC, ENSG00000239831, ENSG00000231802, TFAP2A, L2HGDH, BX539320.1, ENSG00000259164, TIPIN, HSD17B4, AL353052.2, FAM167A-AS1, ENSG00000228065, LINC02160, TNFRSF6B, MMEL1, LINC01502, CHAMP1, HMCN2, ERMN, WRAP53, ENSG00000233081,
FUT9, CCR1, TSPYL5, CYB5B, ENSG00000264630, LINC01849, CD74, DEDD2, KRT78, EEF1AKMT3, ENSG00000279504, MED15P5, ENSG00000251405, DPPA2, AC009309.1, NAA25, LOC105370409, MCTP2, TIMM8B, ENSG00000232830, ENSG00000279757, ENSG00000183514, PSMA2P3, STYX, ENSG00000274114,
NOCT, MRPS16, SBF2-AS1, ITM2B, APBA2, SNORA71D, SAE1, ELOA2, AC020934.2, ZXDB, ENSG00000259863, COSMOC, CCDC194, TSEN15, CRYGS, HTR2B, MIR1245B, ENSG00000261575, ENSG00000229906, AKT2, ENSG00000280414, CD81-AS1, AC024619.1, SNORA72, TRBV22-1,
ENSG00000253884, SPRY2, CDKL5, CALCOCO1, POLR1C, HHIP-AS1, PHLDB2, ENSG00000249898, RNF112, DUX4L17, ENSG00000236677, FAM66B, ENSG00000266969, NFKBIB, H2AZ1, VWA2, DGAT2L6, CASTOR1, ZNF563, TRIM6, ECM2, CAV2, MSH4, GAS2L3, AC005609.2,
CTB-1I21.1, ENSG00000185960, FLOT2, SMIM36, FRAT2, GOLGA8B, RAB6D, OSTF1, MSRB2, LOC101928525, SNHG32, NOXA1, ECM1, EIF4BP2, AC012501.2, ZNF271P, FBN1, ZBTB42, TNR, AC027601.3, CCDC159, MT-TV, SFT2D3, TENM2, TPM4,
B3GALT9, ZBED8, NINJ2, PLXNA2, MRFAP1L2, SLC15A2, CBX7, FURIN, MIR7977, ENSG00000262660, ENSG00000225879, CPNE1, CRPPA-AS1, ZMYM6, CALHM6, ENSG00000253798, MRPL9, SQOR, SCAF8, MIR4311, RNF113A, ENSG00000278861, HNRNPH1, STK11, TOR2A,
UGT1A3, RIBC1, ITGA11, ENSG00000225293, ABHD1, SUPT20H, TXNDC17, RNU6-709P, CXCR5, ENSG00000233487, RN7SL784P, TRAJ42, CYP46A1, AL359182.1, CCR7, LINC00385, CRACD, ENSG00000259347, CDC20B, PADI3, TMEM184A, AADACL3, SRCAP-AS1, ENSG00000227710, HDAC2,
MARK3, LOC105372480, ENSG00000214646, C1orf116, USP33, VHRT, POMT2, DYNLT5, IGLV2-8, COL4A2, ANGPTL7, SPTBN5, HEATR1, SMIM32, GSDMA, BHLHE41, OTUD1, FOSL2, AC137590.2, ADSS1, DUSP10, HESX1, TTC14, RNU6-841P, CCDC163,
LOC100420981, ENSG00000277502, FUCA1, PSMD4, OPALIN, ENSG00000258863, GOT1-DT, KCNIP1, ZNF747-DT, DNAJC13, CETN1, ENSG00000229161, ENSG00000256448, MIR3198-1, PCDHGC4, CD82-AS1, AP003355.2, ENSG00000234832, NARS2-AS1, UQCRFS1-DT, CERKL, TBCCD1, UTP25, HMGN4, SEMA4C,
HCRTR1, FMO4, ZMYND10, ENSG00000255517, ABRACL, ENSG00000267477, SMIM14, TWF2-DT, NDUFS8, DSTN, RN7SL472P, PSORS1C1, KCNMB3, TMEM63B, HILPDA-AS1, PDE11A, DOCK1, PPP4R3B, PHF5A, CHGB, NKAIN4, AC108134.2, MDC1, NCK1, HORMAD2-AS1,
PLAAT2, ENSG00000169093, APAF1, ARF5, ENSG00000282988, DAP-DT, ENSG00000261349, P2RX5, TAF1A, BAG2, GPAT4, MIR1915, ENSG00000215158, KLRF2, ADCY4, MTFR1L, GALNT7-DT, PRPF3, SFT2D2, CASC23, ENSG00000223117, ZNF692-DT, ENSG00000271180, ENSG00000236380, ENSG00000278655,
RAD51B, U62317.1, NCAPH2, LPIN1, SYPL1P2, AC108142.1, ZMAT4, MIR575, ENSG00000261848, SPATA41, KCNJ5, RIMS2, ADORA2B, TATDN2P1, EFEMP2, Z99943.1, AK7, LYPD6B, ENSG00000224358, ZNF236-DT, AC076968.1, CLEC17A, ENSG00000230155, DNAAF3, FHIP2B,
ENSG00000251550, AL050343.2, ISOC2, ENSG00000225216, LOC100128293, MICAL1, TTC16, PNPLA8, GNA15-DT, DCUN1D5, ENSG00000278334, AC003988.1, C10orf95-AS1, ENSG00000278969, STAT5A, ENSG00000268564, SLC5A11, TSPAN9-IT1, MAPK7, LYPLAL1, MAL, AKTIP, PRANCR, PLEKHA4, GUCY1B2,
RN7SKP141, ARF1, MTPAP, FIRRM, KEL, TMEM191C, MIR6891, NUP37, VLDLR, AP000640.1, SERPING1, AC133539.1, SPP2, SERGEF, NPC2, ENSG00000233529, ENSG00000260219, ENSG00000206417, MTTP, ENSG00000258605, ZACN, CDCA8, PGD, DUSP9, ATOH1,
ENSG00000234872, MED13, ENSG00000249973, MED20, RAMP2-AS1, LINC01831, CHD9, ENSG00000204053, ENSG00000225728, SEMA4A, ABCA10, ADD3-AS1, LINGO1-AS2, ZNF511, SERTAD1, IRF3, ENSG00000226664, ENSG00000271853, LINC02615, LOC124900430, ENSG00000236539, IGHVII-65-1, LCK, PGAM5, PRKCH-AS2,
THAP4, LY75-CD302, ZMIZ1-AS1, AMIGO1, LOC100128362, AL031429.2, MPZ, RABGAP1L-AS1, LOC107984010, RAB5B, ENSG00000182109, SLC2A9, EPHA5, PPARD, ZNF324, TBX5, ENSG00000259717, NR0B2, FAM13B, ENSG00000259498, SEPTIN4-AS1, SFXN4, CEP76, CIC, PSG5,
GDNF, DYNC1LI2, LOC101927822, LINC02880, TAGLN2, LYRM4, RAB29, ENSG00000259375, ENSG00000267416, HOXA5, RNU6-826P, ENSG00000242675, AC025475.1, AC010266.1, GK5, DDX11, GSG1L, DESI2, DUX4L18, STMN2, ENSG00000240132, CDH4, PRUNE1, TENT5B, DISP3,
LHX4, ENSG00000226390, CHGA, LINC01366, AP001432.1, TPD52L1, RAB3D, CADPS, PLEKHB1, AC118658.1, AC007728.3, SLC52A3, ENSG00000249249, AC093677.2, TEX2, RMND5B, RPL36P7, AC004839.2, USP4, ENSG00000228667, RACK1, MAP3K2, TYMSP2, FXYD1, ATP6AP2,
COQ10A, ENSG00000259899, CCN5, ZNF488, RPS25, PFN2, AC026726.1, AL139246.1, NAP1L2, ENSG00000250129, ITPKB, BRD8, MIR4727, NALT1, ENSG00000249786, ADGRL1, TNFRSF10B-AS1, LOC401703, MAP3K9-DT, LINC02742, ORC5, GGCTP1, NPM1P17, ENSG00000233396, SCRG1,
ZFP69B, ENSG00000238168, ANKRD11, ENSG00000268230, KCNMB2, SOCS3-DT, RGMA, ALDH7A1, KCTD7, KLF5, AC019211.1, NOTCH3, ENSG00000279255, SLC39A11, BRF2, ENSG00000266120, AC010485.1, AC007570.1, ALPL, AL133499.1, BCL9L, LAT2, TEX261, ENSG00000244039, LINC02535,
ASCL5, FGD2, IRS1, KCNK4, ENSG00000267385, GMPPB, MIR4487, CCDC89, NT5DC3, ZG16B, ARLN, AC022098.4, LOC102724019, ENSG00000277694, ENSG00000219085, ZFAND3-DT, ELMO3, OAZ1, PIGR, ENSG00000270748, WFDC2, HSPB2-C11orf52, ENSG00000249149, ENSG00000260338, CCDC15,
RNVU1-27, YIPF5, ENSG00000264527, LINC01497, HAS3, CUEDC1, ACSL4, EXOC4, ADGRA1, SNORA24, C3orf52, ENSG00000226803, ARHGEF38, MARCHF1, ENSG00000234928, PCYT2, AC125613.1, HGSNAT, GAP43, TMEM221, STMN3, ENSG00000258793, ENSG00000225914, LIMD2, SLC1A5,
ZNF239, HOXC10, CHRDL2, STAG3L5P, ADRA1A, NXPH3, ZKSCAN1, NBPF26, CCDC43, ENSG00000226386, PDXK, ENSG00000217862, MTARC2, CFAP184, GREB1, IRF2BP1, CEACAM7, SNORD12C, RPS24P5, LTV1, ENSG00000272679, ENSG00000281162, CTSB, LRRFIP1, ENSG00000225585,
RAB8B, ENSG00000236894, TXNDC16, CXCL2, LARS2, PLA2G5, PSMA2, CTBP1, CNTRL, RNA5SP531, CHCHD5, PHOSPHO2, C17orf75, ESCO2, FHIP2A, POMP, CAMSAP2, RNU4-38P, LINC02148, AC006449.2, ENSG00000178882, DPY19L2P3, SLC9A3P3, ENSG00000280302, KLF10,
CD69, SLIRP-OT1, CCDC196, ENSG00000278918, KCTD10, B3GNT5, LRRTM3, SFTA2, MIR3177, IKZF2, LPIN3, ITPRIPL2, TBL1X, MIR34AHG, ACER3, ENSG00000267121, PLGRKT, FMNL3, RNU6-1216P, LRRIQ1, ASPDH, ARHGAP18, AC005597.1, MEX3D, CENPW,
CKMT2-AS1, WASHC3, AMOTL2, CCDC169, ENSG00000279686, WWC3, MICOS13, NCBP2AS2, TRIM50, GLYCTK, ZFP41, ENSG00000279591, RNF213, SYT6, IMP3, RHOD, FASTKD5, CHPF2, ENSG00000232022, VOPP1, PDCD11, PRMT5-DT, NAXD, CEBPA, Z97192.1,
AC011333.1, FBXO5, MMP24OS, VIPR1, UBE2Q2P11, AP3S2, CCNJ, CXorf38, AC015813.4, PLPPR5, PFKL, EFCC1, CAPG, CEP55, COXFA4L2, HDIP1, RN7SL41P, DAB2IP, UBXN7, TSC22D4, RET, CADM1, RASSF4, ENSG00000251003, ENSG00000272894,
RNA5SP207, ENSG00000237931, MST1, NENF, EIF3J-DT, AC011500.3, PLXNB1, IGLV3-32, CIRBP-AS1, RBM33-DT, C1QA, ZNF396, RNU6-680P, NBPF14, SGSH, GSN, LINC00467, ENSG00000230849, CLPSL1, TRABD, ENSG00000265453, ZDHHC17, ZNF91, ERVW-1, RNF114,
LOC124902105, AC084036.1, LINC01885, VN1R2, GLYR1, ENSG00000188365, MRPS26, DNAAF4, CCDC107, ETFB, TMEM132A, CHSY3, TMEM44, AC078851.1, HYAL4, OR10B1P, NSMCE1, ENSG00000224647, LOC100128833, SYT1, ENSG00000261227, HOXD1, AL136982.2, AL356055.1, AKAP5,
LCA5L, ZCCHC24, URI1, RNF213-AS1, ENSG00000278901, FLJ12825, WARS1P1, PAX5, GBA1, HBEGF, CD83P1, MFSD2A, TEDC1, RNF6, UBL4A, ENSG00000224078, CAMK2N1, ENSG00000225530, AF124730.1, DMRTA2, ENSG00000255508, PHACTR4, RAD54L, MMP3, ENSG00000280248,
HAUS6, SOCS5P4, AC092142.2, IGLV2-33, TAF8, PDK4, AL157813.1, ENSG00000260156, ENSG00000260735, ENSG00000276528, ARHGAP11A, AL391869.1, EVI5, TRPV3, PEAK3, ENSG00000235510, AC084082.1, MPV17L, NDUFAF7, ACSF3, WEE2P1, NETO2, PRCD, ENSG00000227775, AASS,
SEPTIN7P11, HMGN3, SLC9A8, TUFMP1, RSAD1, LOC124906892, ENSG00000256861, BIN2, GRK6, PRICKLE2, NUP155, ALKBH7, PLD6, C2orf42, RRM2P2, SNORD54, TM9SF1, AL451069.2, AC007637.1, ARHGAP27, RWDD1, CD200, CNRIP1, SNORD73B, BPHL,
KMT2B, MIR759, DMC1, TMEM200C, IGSF9B, CLDND1, KIAA2013, RASL11B, NPY6R, RPL7AP64, NANS, IFIT1, RNA5SP359, PDCD7, ENSG00000273249, SLC14A2, ENSG00000264575, EPG5, RPL23AP77, NUDT14, MUC6, IDH1, ENSG00000255198, CHD1, AP005328.1,
MAN2A2, ANKRD36C, NUCLEOLIN, CCR5AS, CTSH, SEC61G, MIR206, MCM8, MROH6, ABHD17B, TMPRSS12, NUDT17, NEU1, UPK3B, GPA33, AC135012.2, ENSG00000223734, ATG4B, KBTBD11, C21orf58, TM2D3, NUB1, LINC01014, SNORD84, MIR4715,
PICALM, LOC102723834, PRKD1, AC239868.3, MIAT, TRIM45, NADK, LOC102723305, ZNF593OS, P2RX5-TAX1BP3, SNORD65, AC068643.1, LINC00484, LINC01276, ANKHD1-EIF4EBP3, DYRK3, AC005632.3, PRSS16, AKIP1, FGF18, ILK, DAB2, STX5-DT, ENSG00000223768, POLR1H,
SPRY4, NDUFS3, UBA52, ARHGAP28, AC245014.1, RIOX2, GPR176-DT, ANAPC10, ZNF123P, ANKS1B, AL136301.1, CLIC5, AC011483.1, SPIRE1, RETREG2, NOVA1, LRRC37A5P, AL136982.7, ENSG00000248861, ENSG00000254333, AC008760.2, ENSG00000229462, TRPV4, ENSG00000225055, MIR3918,
MIR4531, ENSG00000231331, LRRC71, PSMD3, AC074011.1, ANKRD52, DBIL5P, MAPK1, SIGLEC1, CDKN2D, LOC124902596, RABIF, TNFSF9, PROK2, AC040914.1, DIRAS1, AEBP2, GINS2, CYB561, APOOL, FCSK, AC010761.6, SYTL3, SELENOI, GPR199P,
ZDHHC7, KMT2A, SNORA75, ELOVL7, ALOX12, IGHJ1P, ENSG00000279925, GTF2F2P2, ENSG00000266036, GGA3, BFSP2, LOC105377134, TRIP4, AP000317.1, AC010335.1, ENSG00000235084, AC009097.3, KIF14, FAM9B, PMS2P4, GLUD1P3, GADD45B, AC005912.2, DDX3Y, DKKL1,
CHCT1, ENSG00000279423, ITGB5, ZNF701, AL158151.4, EHMT2, ENSG00000230501, SNORD96A, ENSG00000267335, ZHX2, CFAP126, LINC01613, PPM1G, ENSG00000250999, MPV17L2, PPT1, ENSG00000267048, LOC646548, FBXO9, ARFGEF1, ENSG00000237252, ENSG00000277599, PTPRC, LINC00957, MAGI2,
FMC1-LUC7L2, ZDHHC9, ENSG00000240219, ENSG00000223485, LOC124900560, ZNF138, HTD2, ENSG00000233825, AC092849.2, DUT-AS1, PMF1-BGLAP, RASGRP2, TENT2, GATD3, ZNF90, PKLR, NRIP3-DT, UTP23, LINC02166, ENSG00000259054, ENSG00000275011, AK8, DDX46, ELF4, SRPK3,
RCAN2, ZNF700, SSBP1, SNX6, SPHK2, ENSG00000248121, AC012531.1, AC005381.1, LOC100505985, PRM3, ARIH1, ENSG00000257048, BCO1, HNF1A-AS1, ENSG00000260493, ENSG00000233229, ENSG00000267322, ENSG00000115239, AC004233.1, NPPB, TBC1D2B, ABRAXAS2, RN7SL105P, NDST1, CYP4F3,
AC007780.1, FAM21EP, SEC24B-AS1, FOXO1, RPL37A, HK2-DT, ZNF256, COA4, MIR320A, AL161669.3, ENSG00000229106, THRAP3, NDUFV2-AS1, FERMT3, RAD50, ENSG00000244301, VPREB3, LINC03022, CSH2, GPR161, PHF7, TLR4, AC121764.1, ENSG00000257657, FAM219A,
SMARCD1, AC068385.1, AC092574.2, MAEL, COA6-AS1, ENSG00000172014, SELENBP1, ENSG00000275756, HHIP, FAM168B, TIFAB, SNORA74A, DAP3, AQR, ZNF24, FGF13, DCAKD, MIR3646, ENSG00000228550, CCDC39-AS1, EZR-AS1, MICALL2, AC107294.3, ENSG00000224318, RASGEF1B,
MIR548X2, LPAR6, TF, ZNF350-AS1, CDK3, AL161668.4, ENSG00000279479, CAV1, ENSG00000279827, NLRP1, ZMAT5, FBXO28, MYCBP2, AC092916.1, PALM2, ARHGAP15, ENSG00000255513, SFI1, ENSG00000251396, TRAPPC4, AC006115.1, VMA21, IGHA2, USP16, SCN5A,
HOMER1, TMEM120A, ANO10, C15orf40, COL26A1, DOK5, LARP6, CYP7B1, FAM156A, LINC02572, GDF15, ORM2, LOC124906348, LINC03014, KIAA1755, FBXL9P, ENSG00000239985, HSPA5-DT, SLC7A6OS, MRE11, PPP1R18, SCIRT, ENSG00000283299, ZC3HC1, RNF32,
AL691432.2, ENSG00000260342, NLRC4, ENSG00000283580, FRMPD1, LINC02908, FLYWCH1, GPR12, CCDC171, ENSG00000257520, UTS2B, DSE, VSTM2L, ENSG00000272436, ENSG00000255866, ATP5PO, ZNF891, CCK, LINC01359, AL445307.1, VAMP5, AC091979.2, TBC1D16, ENSG00000249572, ENSG00000241257,
ENSG00000234102, SCARA5, RTL10, PPFIBP2, TMEM53, ADAM5, LOC101927468, AC233992.1, TXNDC5, SART3, PLA2G2D, ENSG00000258120, ENSG00000228175, LY86-AS1, SMPD2, AC243967.3, ELP1, ATF6, SMC1A, AL031274.1, MOAP1, GDA, VTRNA1-1, MRPL58, SLC36A4,
TRIM61, ENTPD1-AS1, CAPN7, ENSG00000225760, SURF2, AL078590.1, WHAMM, ACACB, PERM1, MMP23B, DBI, KLHL10, BAG6, SUCLG2, LAPTM5, CLDN5, ENSG00000249590, ENSG00000249776, ARHGEF28, ENSG00000275468, HTATIP2, LRRFIP2, AC015936.2, SUPT3H, H4C12,
TRPV2, RGS9BP, UIMC1, KDM4C, ENSG00000250771, LINC01664, SLC7A6, AC233976.1, CSTF3, MPHOSPH8, LINC01582, ENSG00000229922, ENSG00000256221, ENSG00000227486, FAXDC2, DICER1, TLCD3A, TMEM176A, ENSG00000233480, AC106799.1, CXXC4-AS1, SLC35F5, ZNF804A, IFNL4, PIK3CB,
NAP1L1, PRKD3, BEX5, AC068672.1, ENSG00000223799, SNORD26, ENSG00000262262, S100PBP, CDA, ENSG00000269755, IK, HCG27, PPM1E, PARP9, ENSG00000256372, PXN-AS1, ENSG00000263809, GFUS, ENSG00000278966, CHRNB4, ENSG00000233780, FTO, SCTR-AS1, ENSG00000271275, LYPLA2,
ENSG00000268614, KIAA0040, POLR3K, ENSG00000264860, HNRNPR, AC087672.1, LINC02963, RPS19, OXGR1, SMARCA1, CCDC144CP, AC024909.1, POF1B, RPS2P29, DHX35, PDE7A, GPHRA, HOXA2, BBS5, PAK4, RBM26, ENSG00000278862, ENSG00000233937, ENSG00000258636, KBTBD8,
SYN2, AC118754.2, DSEL-AS1, MIR5591, OGFR-AS1, TMEM222, IL6ST, MRGBP, ENSG00000254418, SMURF2, OAS1, TFRC, ENSG00000255085, DEFB132, MGP, TADA1, AL359979.1, MIR4256, AC010980.1, THUMPD3, ENSG00000232896, KCTD5, ZFYVE9, ZNF41, TRAJ47,
C14orf132, RAX, PROM2, SLC9A7, OTULINL, NFYB, DHX8, USPL1, RN7SKP276, PSMC5, AL021578.1, AC016773.1, CDC25B, RPS14, PORCN-DT, AC012339.1, ARL14EPL, PITPNM2, MYO10, PCDHB11, ENSG00000267082, ZNF37A, CROCC, CEACAM21, USP3-AS1,
ENSG00000231188, ENSG00000238221, PCSK9, PRIMA1, ENSG00000268364, ENSG00000261303, ENSG00000266364, SPESP1, HAL, LINC02288, LRRC37A17P, FAM184B, FAM124A, ATG13, DLG4, TBC1D31, SLC16A1, PRPSAP1, ENSG00000267173, RNY4P10, METAP2, ZBTB1, RBP5, KRTAP2-3, CLIC6,
ME2, ENSG00000253422, FOXF2, ENSG00000213197, CD177, LOC124905069, SLC1A4, ENSG00000220412, AL391335.1, ENSG00000280212, NUS1, CCDC73, XPOT, SLC35G2, CD58, CC2D1B, RGMB, DES, RNA5SP79, PNPLA6, PDIA4, KRT18P64, PGLS, ENSG00000249345, NOX5,
U95743.1, MIR1302-8, ENSG00000240935, SLC30A5, PCAT7, AL133268.2, UFL1, HOXC-AS1, BRPF3, AC022509.4, PTPRN2, ZNF295-AS1, LIPE, PRSS35, TSSK3, GIPC2, ENSG00000234311, TAGAP-AS1, CRTC1, ST3GAL6, ENSG00000259475, OTP, WAC, LINC00426, ZNF337,
WASHC2C, EBNA1BP2, PDLIM1, AP003064.1, ZNF546, AIG1, MIR4777, ADCY10, AC023906.2, MGST3, AL360268.1, AC008567.2, C9orf43, ENSG00000269032, SCIMP, ACP7, FBXO17, EPHX2, PCGF1, CCR10, LOC100652758, TPT1P5, ATP13A2, AC004771.2, DUSP11,
TMEM184B-AS1, SAP18, CROCCP2, FMR1, SLC16A12, MED11, LAMC2, POLR3G, CCT6P2, ASPNAT, D2HGDH, HOXC-AS2, TRIM55, ENSG00000270739, MYO1F, TEX264, CLGN, RPIA, ENSG00000230929, ENSG00000249262, RN7SL160P, QRSL1P1, ENSG00000255730, KCNK13, ABI3,
MIR4471, ERICH6-AS1, ATXN7L3, DOCK10, FRS3, CFAP161, AMD1, ZKSCAN2, ZNF426, KLHL4, KLHL7, FGB, CRY2, STARD3, PXK, BCR, SLC23A1, TSPAN5, ENSG00000237265, AL136181.1, ETFRF1P1, LINC00846, BICD1, IPO5, RNU6-1176P,
EEF1B2, ENSG00000260861, AC087501.3, AP006287.2, ZNF699, AFM, WASL-DT, TMSB10, VPS52, LPCAT4, GAS5, BTNL12P, RN7SL693P, CHRM1-AS1, UQCRBP3, INHBA-AS1, AC063919.1, TDRD3, LINC03126, AC008443.4, TESK2, ENSG00000229358, RAB17, NAT10, AC097358.2,
UQCC4, MRPS2, ENSG00000270982, LGMN, ZNF789, SREBF2, RDH14, SYCE3, LKAAEAR1, TAB2, TMEM277P, AC108463.2, DUX4L37, ATP1A1-AS1, PRR11, SNORD114-28, ENSG00000186448, ENSG00000235787, LAMA3, NAB2, AL133304.2, ENSG00000253666, RPSAP52, SCMH1, NEUID,
GDPD3, ENSG00000260650, AKR7L, ENSG00000225681, AL021707.5, EEPD1, ANG, PPIA, MCM10, MIR3680-2, GINS1, SLC25A12, ENSG00000182000, KCTD8, PLEKHD1, AL138885.2, OR1F2P, RRAGC, Z98884.1, ZNF211, SUMO1, KLF8, ENSG00000216676, NDUFA5, SNORA5A,
KCNK2, MAFK, SYCP2L, FAHD2A, ENSG00000251587, MTCO3P12, PVALB, YTHDF3, KCNJ2-AS1, ENSG00000249049, TUBA1B, AFG2B, AC125603.3, TMT1A, CORO7, ASIC3, ENSG00000213073, SAMD15, VNN3P, LINC02709, SLC7A1, TTC7B-AS1, PIGX, GAA, SLC25A22,
MAP9, KDM2B, POLR3F, AL031775.1, MCMDC2, ENSG00000253330, MAPK14, SNURF, ARL6IP1, ENSG00000274259, ENSG00000240875, USP45, AL161938.1, ZNF2, AL356488.2, HDLBP, LOC124900414, GRIN2B, ZDHHC8BP, SLC17A6, DNM1L, ENSG00000260233, ENSG00000250762, THBS2, CCNI,
ENSG00000280333, TRMT2B, GDF9, KCNC4-DT, TCP1P2, ENSG00000224321, AC009950.1, ARL6IP6, SSPN-AS1, AC009403.2, RNU6-398P, FGF13-AS1, ACSM3, SLC7A2, RNY1P5, CASZ1, ENSG00000267375, PIGL, ZNF254, ENSG00000231976, RNA5SP353, CPSF2, FN3KRP, LRRCC1, FUBP1,
ENSG00000251196, AC003092.1, LOC105371712, USE1, RN7SL555P, EGLN2, JMY, AL137060.3, GPR63, PSMB10, ZIM2-AS1, MORN5, GAPDH, GDPGP1, LRCH1, TCERG1L, ENSG00000200304, ENSG00000244255, AC138230.1, USP1, MEOX2, ENSG00000237663, PDXP, ECSIT, SDS,
PTPRE, LTBP1, IL10RA, MIR4521, PEX13, KLHL42, LOC101927793, VPS4A, SPRED3, MIR6892, RPS6KA4, DMRT2, FERD3L, RPL36AP26, STARD6, ZNF248, ARL14EPP1, ENSG00000260101, MATN1, LOC105374235, ENSG00000279877, CBX3, ENSG00000253553, OCSTAMP, ENSG00000260328,
GBX1, LINC00662, C10orf53, AC136475.5, LOC105378482, SNHG29, HAPLN3, CCT7, KIT, VAV2, CXCL12, ENSG00000214584, LOC105375614, WDR4, KRAS, CD276, FAM78B, EMSY, KIF18B, SELENOK, RASSF7, MTM1, ANXA6, ZFP2, ATG3,
CORO1A, AC020978.4, IQANK1, NBEA, ANKRD42, HVCN1, ENSG00000259556, DIABLO, SYS1-DBNDD2, TLCD3B, USP6NL, IGHV7-81, ANTXR1, THSD4, ATXN7L3-AS1, PYCR3, ENSG00000274864, AC005696.2, LOC124900517, GPC4, TAF1, SNRNP27, TWIST1, UBTD2, ENSG00000228043,
ENSG00000257135, CAPZA1P3, EPSTI1, TYMP, SERPINB9, CLCC1, SCARB2, LGI1, AC090116.1, MYB, DIPK2A, AC087289.2, FXYD3, AC105415.1, DENND2D, CD68, DNAAF9, MIER1, ZNF816-ZNF321P, LINC-PINT, BBOX1, ZNF765, ZNF682, LRRC31, TMEM220-AS1,
AC009292.2, HCG18, SEMA3G, RNASEL, ENSG00000257060, LINC00609, CYYR1-AS1, ENSG00000279320, ZNF252P, UFSP1, PBX3, STK40, ZNF503-AS1, ENSG00000225741, KRTAP2-4, BTF3L4, SLC67A1, TRAV6, TRMU, TMEM150A, ENSG00000214009, RNA5SP72, EMX2, RNA5SP89, ENSG00000279781,
HMGN1P5, RPL23AP51, AL034349.1, PIGS, LSMEM1, TTC29, DAB1, ENSG00000230091, AHI1-DT, DEPP1, NRXN2, AC092130.1, SHISA3, RBFADN, ENSG00000271109, KATNIP, AC008738.2, BBS12, LOC105376588, ZDHHC12, APBB2, CALCP, MIB2, LINC00877, ISM1,
AC004253.2, ARL5B, YWHAB, UGP2, TPST2, SLC39A8, RBM8A, IGFL2-AS1, CNTN5, PIPOX, VCAN, PPP1R13L, CAPNS1, RPL32P23, TGFB2, LPAR4, CAMK1D, CBX1, PON2, LOC105379109, MUC5B, TAF9, CCDC150, AC103591.3, IL27,
LINC01638, TTC14-DT, OSCAR, ENSG00000242992, LIN52, AC114812.2, GPR150, LINC01780, RNU6-433P, NEURL1B, AC129492.2, MAML3, ENSG00000238055, UFSP2, ACP5, TMEM17, GUF1, ZBTB12, HTT, GASK1B, CYP3A43, SACK1D, DDX59, DGLUCY, C12orf76,
RPS14P1, ENSG00000228154, DNAJC5B, NIPBL, LSM1, LINC02817, GSTM1, AL033528.2, PSMC2, PHB1P4, AC019209.3, URB1, CEACAM22P, ENSG00000273154, ENSG00000217643, ENSG00000279753, LRP2, ENSG00000237557, ASB15-AS1, ENSG00000258956, PIM3, CA2, CHODL, SYVN1, NPY2R,
ENSG00000230427, PPP1R9A-AS1, MIR1265, FKBP3, ENSG00000256837, AC105020.6, AC091153.2, IYD, PRKAG1, CDK20, CACNA1G, ANGPTL8, FOXB1, MIR4736, GTPBP6, ENSG00000218868, CDH17, CBFB, GRIK5, LINC02610, ENSG00000282922, MRPS18A, ENSG00000258010, ATP13A3, YIF1A,
NQO1-AS1, AC007491.1, TMEM132D-AS1, RNU6-664P, DOC2A, IRGQ, ADAMTS7P1, AC104389.5, AC011815.1, ENSG00000254279, PDGFB, LAPTM4B, CDC14B, HSD17B1, SPATA4, HAS1, ENSG00000226330, ENSG00000282852, MAPKAPK5-AS1, MIR1205, AC099508.1, ADO, AF129408.1, PCCA, FAM9C,
AC009086.2, AC073578.2, RTN4, COA8, ROBO3, RNA5SP19, MOV10L1, SCAMP4, F2R, RPL5, GATAD1, NPEPPS, MAP7D2, P3H3, RELN, DSP, CADM4, AP000426.1, CATIP-AS1, CRIM1, COXFA4, CRYBB2P1, NOC4L, ENSG00000253196, GPX3,
MIR762, ENSG00000213026, ENSG00000259603, AP000240.1, KCP, UBALD1, ENSG00000250049, MIR3131, FLJ42393, UBAP2, ZNF76, FALEC, RHBDF2, TRIM22, LINC01201, AC022762.1, AC018635.2, ZNF423, CASP6, AC012511.1, AFG2A, NDUFA8, ENSG00000215177, ANO7, ENSG00000259910,
ENSG00000279430, VWA3B, FSCN1, ENSG00000224040, ENSG00000234261, ENSG00000218617, POPDC2, ENSG00000261717, SP1, ENSG00000270781, PAN2, CCDC32, ENSG00000228108, WIPF2, ENSG00000227790, TMUB2, AC061975.1, TLX1NB, TMEM109, ARMH3, ENSG00000180385, LOC124900433, ABLIM1, DDR1, TMEM229B,
JAK2, ENSG00000271150, NSMAF, TCEANC2, Z97205.1, TREX2, NAPB, FAM131B, RITA1, ZNF84-DT, MIR6165, LINC01833, ENSG00000183586, ENSG00000276730, ASPG, TPBG, PELATON, AC022706.1, EPHA10, HERPUD2, THUMPD1, SCARNA2, SETBP1-DT, OGDHL, WAPL,
GMCL1, ENSG00000258665, IFT88, STRIP2, ENSG00000228232, ALS2, TGFB1, ABCC10, AHSA1, AF131215.2, MIR3661, SEC24C, SNORD88B, SPC24, CA1, TAFAZZIN, H2BC11, OLFM1, ZNF335, LINC01553, AL049597.2, NLE1, ENSG00000279605, LXN, DCDC1,
POU2F2, EYA3, ENSG00000239517, NHSL1, FAM180B, PSMA5, DNAJC19P4, SLC26A4, TRAJ13, SOD1, CRISPLD2, MICOS10-DT, ZMYM4, HCST, MIR101-2, ENSG00000174495, MIR548AP, PRPF38A, MIRLET7I, CD14, ASB15, AC003986.1, LINC01910, HLA-B, LINC00523,
MDFIC, BOC, ENSG00000268643, MUC20, LHX5, SLC25A6P1, ENSG00000279631, ENSG00000231840, AC008543.5, MAP3K13, TRPM3, ENSG00000251539, FOCAD-AS1, CERS6, RBPJL, CELF3, NFE2L2, AFAP1-AS1, TNFRSF21, PI4KAP1, ARHGEF9, EMBP1, SDC1, SLC2A10, LINC02932,
AC073912.2, ATP5MFP2, IFT56, AC108134.3, RNA5SP240, HECTD1, LTO1P1, LOC100128993, ENSG00000251334, GSDMB, SIGLEC15, FAM53A, GNG13, CYP2T1P, PRKAG2-AS2, AC245452.5, AC007495.1, FRRS1L, SCAND3-AS1, MELTF, ENSG00000239899, DGAT2, PENK, ENSG00000267760, IL34,
XRN2, PLGLB2, ENSG00000250573, ERVFRD-1, AC090589.2, ENSG00000258743, TNS2, ENSG00000265934, NIF3L1, ENSG00000163156, C20orf141, HADHA, TRIOBP, MIR22HG, ENSG00000237854, AC015574.1, TRIM9, PLEKHF1, SLC35B1, FMC1, ENSG00000233492, ZMAT3, GAB3, AC068790.6, HOXB9,
TMEM100, HNRNPF, RSL24D1, ENSG00000188646, ZNF3, KIAA1671, SERPINE3, TUT4, WDR26, MED26, CMC4, ENSG00000228639, TUBB4A, ACTMAP, KPNA3, ENSG00000254367, CACNA1A, LRP1B, KCNJ11, MT1G, SERAC1, C10orf143, ITIH1, MPDU1-AS1, BAG1,
TAX1BP3, GRIK4, RWDD2A, ENSG00000243620, ANKRD46, PLSCR3, SLC9B2, MRPL35P1, SMURF1, HDGFL3, AL139424.1, ENSG00000226779, CDX2, ENSG00000281676, CCT5, RPL3L, LEF1, LEFTY2, AC007375.3, OTOG, JUN, AC099343.2, LRIG3-DT, ENSG00000232756, ANAPC13,
NYNRIN, TGFBR1, AL596087.3, SYT5, ENSG00000235988, ENSG00000215146, TRA2B, NFIX, ENSG00000283269, ENSG00000228998, LOC124902280, ENSG00000233695, MIS18BP1, DIPK1B, IGHV1-67, BBIP1, BOK, PROSER2, TRNAU1AP, LOC100288637, MANCR, SEC24A, PLSCR4, FGD1, MCTS2,
RNU6-873P, PDCD5, CYP8B1, ELOF1, GLOD5, NDRG4, CLXN, NEFH, FANCD2OS, RBBP6, YAE1, PLK5, ENSG00000229390, RBM18, GPAT3, RNVU1-34, RTN4RL2, SENP7, LINC01623, DDX25, ENSG00000229207, RNU1-108P, MAP7D1, PILRA, MIR933,
TRIM5, ENSG00000259950, LOC105372705, AGTR1, ZBED3, NAALADL2, ENSG00000237609, HOXC5, MFNG, LOC388282, SPIN2P1, TRPC2, LMBRD2, PCYOX1, RSRP1, SUMO3, ZNF708, ENSG00000279708, ENSG00000236307, ANKRD20A3P, TOPORS, LPAR1, ENSG00000260976, ANKRD23, LRG1,
CD300LD, NFAM1, RNU6-992P, HSPA4, ENSG00000279179, TSFM, MRPL13, MYO6, PLAAT3, PPAT, PRORSD1P, MT-TR, PRKAA1, GCC2, ADCK2, MARVELD1, ENSG00000279431, TMEM62, HDDC3, ENSG00000231643, CCDC124, FAM99A, ENSG00000278982, C19orf73, SLC15A3,
MIR941-2, LINC02608, CRYZL2P-SEC16B, SF3B3, ARL4A, LINC01252, ENSG00000269580, KCNIP4, SCARNA4, TECRP2, TOX3, ENSG00000264545, SNCA, MIR106B, CCDC3, TRAV40, DUSP21, KCNQ1, AP003031.1, TMOD3, PITPNA, ZNF407, AHCY, HTR3D, SUMO4,
CCDC6, ENSG00000235083, SARNP, AL357314.1, RNU6-270P, NFATC1, BEAN1, C19orf33, SNHG11, ENSG00000253669, STAT1, GH1, AC027088.2, PLEKHA2, TRIT1, PAX2, ENSG00000226149, MRPS14, TK2, MFSD12, RN7SL621P, DGAT1, LMNA, MTUS2, THAP9,
ENSG00000259723, ENSG00000259308, ZNF593, KRABD4, KMT2D, ENSG00000235064, CIAO2A, PCDH18, RRM1, GAR1, FIGN, LINC00632, RN7SKP175, KNTC1, GRIFIN, PRDM8, ZNF85, SV2A, TACC1, RNU6-1031P, ZFHX4, CHRM5, MTRES1, TPM2, NEDD4L,
ARL2, OLA1, AIM2, ZNF296, KLHL28, ARSK, HRH2, SMARCAD1-DT, RNASE9, LOC124900192, MAX, ENSG00000275372, HDX, FNDC1, ITGA2B, ABCA12, CRABP1, KLB, ENSG00000282897, ENSG00000261574, LOC124900339, TASL, LCOR, SERINC3, RNA5SP250,
THBS4, DTD2, RPL7P16, ENSG00000233357, SNORA21B, CHST2, GRIN2A, ENSG00000282682, RNU6-1337P, RRP12, ATP6AP1, RNF14, HOXD13, ZBED11, ENSG00000233236, FP565171.1, HNRNPL, KRT18P3, NDE1, LINC02868, ATP6V1E1, CLDN6, RAB11FIP1, CLDN18, LOC124903255,
ENSG00000230515, FZD4, ARRDC4, ENSG00000249755, UBE2N, GTF2IRD2B, C4orf46, MKNK1, ENSG00000279491, GYPE, RIDAP1, LOC105379230, ENSG00000260282, LINC02175, HYOU1, MIEF1, AL645608.7, NLRP14, UBE2I-AS1, HBE1, FLACC1, RIMS4, CTRB1, ZNF614, ENSG00000227776,
AC019349.1, PLPBP, MMP2, AL355490.2, H3C13, ZNF589, LOC102723413, ENSG00000231544, ENSG00000120709, PUSL1, ZDHHC11B, CIBAR1-DT, NR2C2, LINC01692, MIR3185, LOC105371773, ENSG00000274212, LINC01970, MIR3621, DPF2, ENSG00000176183, AC069148.1, ENSG00000226900, ELMO1, AP003396.3,
ZNF532, DCAF11, THOC5, LGALS4, GFM2, MCRS1, LCORL, ARRDC3-AS1, ENSG00000259707, MIR4437, PPP1R3F, ECT2, MIR124-3, TRIM16, ATP1A1, PWP1, ENSG00000274269, MMP15, ENSG00000263620, KCNA2, MIR146B, TRBV13, APOL4, ANKRD28, ARNT,
PATJ, UCHL1-DT, WDR87BP, UTP20, C1RL, DNASE1L2, CWC25, ZNF486, AC008764.6, NUP133, IGHJ2, MIR6720, ABL2, ZSCAN26, AL022323.2, DENND4B, TMEM198, TRPC6, ENSG00000273677, ENSG00000249564, DPYSL4, NELL1, AC025752.1, RASEF, U47924.1,
ENSG00000263460, MICA-AS1, ENSG00000265907, PTGES3, PPP2CB, CPSF6, PDGFRL, NAB1, IGFL2, AC068790.7, MTDHP1, ICMT-DT, ENSG00000255292, RPS3AP26, COTL1, ALKBH4, AL161716.1, ENSG00000274562, MILIP, ATAD3B, AL353622.2, ITIH4-AS1, TUG1, SCG2, RFC4,
ENSG00000215023, EIF5A, NUDT4, ENSG00000261439, AC007638.1, AC027682.4, UBE2F-SCLY, ASH1L-AS1, SNRPB2, PGM1, DPM1, SPON1, SHC3, ADAT3, YTHDC2, MISFA, TMEM214, TXNDC15, QTGAL, LOC101929073, LINC01574, ALG1L1P, FAS, EBAG9P1, SWSAP1,
A4GALT, B3GAT1, LBHD1, PLCE1, CES4A, PRMT9, RPP38-DT, PPIAP32, ACADSB, PRDM2, ENSG00000258813, ENSG00000231668, MIR431, DEMA1, NUDT16, ABI2, IL23A, AP001046.1, ENSG00000275395, UCN2, KCNJ10, PPIP5K2, KCNH1, PLAC8, AC034223.1,
ENSG00000258036, AC010422.2, MTCH1, AFF2, C18orf54, MAGEA4-AS1, TRIML2, AC020659.2, ENSG00000224614, ENSG00000235494, TIA1, ZNF793-AS1, AL117379.1, MIR1293, ARSL, SLCO2A1, SEC22C, LINC00528, RAP1GDS1, ENSG00000245322, MAPK8, ZNF570, TBCK, TSPEAR-AS1, PUS1,
ENSG00000271253, CAND1, RNU6-1160P, MIR5787, LINC01270, RTN4IP1, ENSG00000259467, PKD1P6, TBCD, AC026461.3, LINC02076, ENSG00000225447, RAB11FIP3, DLX1, UAP1, PMEPA1, TNS4, PGAM1P11, MIR145, SH2B1, MIR191, LIG4, EFNB2, PRPS1, ABO,
ABCG8, AC245140.2, DRAXIN, SHISAL2B, TPRXL, RPL21P52, LOC124901990, LOC102723324, SAGE1, GPATCH2, CA4, AC110058.1, PPCS, DHX30, ADAM29, CA5B, GHET1, ENSG00000258529, AC079834.2, VPS13B-DT, ENSG00000235189, ENSG00000266907, CELF2-AS2, MAN1C1, FCGR2A,
PSENEN, GPS1, SELPLG, ARVCF, INSIG1-DT, PRKAB1-AS1, RPL26, RNA5SP131, UQCC6, MSC, SPINK2, TGIF2, TXN, TMEM139, BRD2, MIR4439, LYSMD4, MAP2K5, ENSG00000214900, MYOM1, LINC01104, ZNF419, ALDH1L1, RNF26, C2CD2L,
DTX1, GRAMD1C, ENSG00000258934, SNRNP40, MIR3663, MCL1, TSPAN2, MLF1-DT, RN7SL356P, ENSG00000255236, GPHRB, COA7, RANBP10, ACVR2B-AS1, PRR5-ARHGAP8, HAP1, ENSG00000227685, ASNSD1, ENSG00000278953, PAQR3, MID1IP1, RUNDC3A, CCDC169-SOHLH2, DENND4C, IRAK1BP1,
ENSG00000270409, AL136131.2, LBH, SRGN, SLC4A10, RCOR2, LINC00173, MAP2K4P1, MEIS2, PIK3CA, TCF12, ENSG00000279339, NEUROD2, FEZF1-AS1, LOC101928965, MACC1, ENSG00000225640, AC105460.1, AP006621.1, TCEAL4, TRAP1, ZNF621, RPL3, FAM186A, VTRNA2-1,
PDHB, GNA11, AC040977.1, OR9A2, RPS6KL1, ENSG00000253819, SPN, ENSG00000259788, LRP3, FNDC10, SRD5A3, SPNS1, ENSG00000234304, ENSG00000225839, TTI2, ANKDD1A, OXA1L-DT, MASP1, IGLV10-54, PCDH19, ENSG00000213433, ENSG00000280050, ELL, C11orf52, RNU6-1037P

Factor: YY1 (YY1 transcription factor)
